Phenotype: decreased mitotic centromeric sister chromatid cohesion
Species: Schizosaccharomyces pombe
Database: PomBase single-locus phenotype annotations
Description: A cellular process phenotype in which cohesion between centromeres of sister chromatids is decreased during mitosis.
Identifier: FYPO:0000460
Synonyms: decreased centromeric sister chromatid cohesion during vegetative growth; decreased mitotic sister chromatid cohesion at centromere; decreased mitotic sister chromatid cohesion, centromeric; decreased sister chromatid cohesion at centromere during mitosis; reduced mitotic centromeric sister chromatid cohesion
Parent terms: is a abnormal mitotic centromeric sister chromatid cohesion

Genes whose perturbation gives this phenotype (13):
- cid12 (poly(A) polymerase Cid12): cid12delta (deletion, microscopy) PMID:16738311; cid12delta (deletion, microscopy) PMID:16478992
- mcl1 (DNA polymerase alpha accessory factor Mcl1): mcl1-1 (partial_amino_acid_deletion, Not assayed or wild type, microscopy) PMID:12455694
- chl1 (ATP-dependent DNA helicase Chl1): chl1delta (deletion, microscopy) PMID:18045993
- snf21 (RSC-type complex ATPase Snf21): snf21-36 (amino_acid_mutation, Not assayed or wild type, microscopy) PMID:32277274
- pst1 (Clr6 I prime and Rpd3L histone deacetylase complex subunit Pst1): pst1-1 (partial_amino_acid_deletion, Not assayed or wild type, microscopy) PMID:12526748
- pds5 (sister chromatid cohesion factor Pds5): pds5-him (amino_acid_mutation, Not assayed or wild type, microscopy) PMID:28343969
- swi1 (replication fork protection complex subunit Swi1): swi1delta (deletion, microscopy) PMID:18045993
- eso1 (mitotic cohesin N-acetyltransferase/DNA polymerase eta Eso1 fusion protein): eso1-pim (amino_acid_mutation, Not assayed or wild type, microscopy) PMID:28343969
- ctf18 (Ctf18 RFC-like complex subunit Ctf18): ctf18delta (deletion, microscopy) PMID:18045993
- sgo2 (shugoshin Sgo2): sgo2delta (deletion, microscopy) PMID:20929775
- swi3 (replication fork protection complex subunit Swi3): swi3delta (deletion, microscopy) PMID:18045993
- swi6 (heterochromatin (HP1) family chromodomain protein Swi6): swi6delta (deletion, microscopy) PMID:20929775; swi6delta (deletion, microscopy) PMID:12526748
- mis4 (adherin Mis4): mis4-367 (amino_acid_mutation, Not assayed or wild type, microscopy) PMID:31895039
